FGFR2c ligand binding and activation
Homo sapiens, Harmonizome dataset Reactome Pathways 2024

Link: https://reactome.org/PathwayBrowser/#/R-HSA-190375
Set type: pathway
Association: protein-pathway associations from curated pathways
Measurement: association by literature curation

Genes (13):
FGF1, FGF16, FGF17, FGF18, FGF2, FGF20, FGF23, FGF4, FGF5, FGF6, FGF8, FGF9, FGFR2
